tRNA 3'-end processing
Homo sapiens, Harmonizome dataset GO Biological Process Annotations 2025

The process in which the 3' end of a pre-tRNA molecule is converted to that of a mature tRNA. (Gene Ontology, GO_0042780)

Link: http://amigo.geneontology.org/amigo/term/GO:0042780
Set type: biological process
Association: gene-biological process associations from curated gene annotations
Measurement: association by literature curation

Genes (7):
ELAC1 ELAC2 HSD17B10 PTCD1 SSB TRMT10C TRNT1
